Organism: Homo sapiens
Source: GTRD 20.06 (part 2 of 3)
Method: at least one ChIP-seq meta-cluster of the factor in the promoter, -1000 to +100 bp from the transcription start site

Bound genes, continued:
ENSG00000257155, ENSG00000257355, ENSG00000257384, ENSG00000257433, ENSG00000257489, ENSG00000257681, ENSG00000257718, ENSG00000257720, ENSG00000257808, ENSG00000257830, ENSG00000257953, ENSG00000258072, ENSG00000258101, ENSG00000258256, ENSG00000258311, ENSG00000258325, ENSG00000258446, ENSG00000258457, ENSG00000258529, ENSG00000258569, ENSG00000258595, ENSG00000258665, ENSG00000258674, ENSG00000258675, ENSG00000258691,
ENSG00000258754, ENSG00000258876, ENSG00000258924, ENSG00000258957, ENSG00000259132, ENSG00000259171, ENSG00000259215, ENSG00000259251, ENSG00000259339, ENSG00000259380, ENSG00000259404, ENSG00000259424, ENSG00000259459, ENSG00000259467, ENSG00000259522, ENSG00000259577, ENSG00000259641, ENSG00000259685, ENSG00000259702, ENSG00000259712, ENSG00000259788, ENSG00000259943, ENSG00000259984, ENSG00000259992, ENSG00000260005,
ENSG00000260018, ENSG00000260051, ENSG00000260081, ENSG00000260123, ENSG00000260156, ENSG00000260170, ENSG00000260274, ENSG00000260342, ENSG00000260352, ENSG00000260430, ENSG00000260488, ENSG00000260498, ENSG00000260519, ENSG00000260526, ENSG00000260678, ENSG00000260714, ENSG00000260729, ENSG00000260735, ENSG00000260899, ENSG00000260905, ENSG00000260927, ENSG00000261002, ENSG00000261067, ENSG00000261071, ENSG00000261147,
ENSG00000261220, ENSG00000261227, ENSG00000261235, ENSG00000261303, ENSG00000261326, ENSG00000261348, ENSG00000261423, ENSG00000261439, ENSG00000261487, ENSG00000261553, ENSG00000261606, ENSG00000261635, ENSG00000261717, ENSG00000261804, ENSG00000261831, ENSG00000261832, ENSG00000261884, ENSG00000262099, ENSG00000262481, ENSG00000262587, ENSG00000262660, ENSG00000262879, ENSG00000262961, ENSG00000263020, ENSG00000263370,
ENSG00000263709, ENSG00000263748, ENSG00000263809, ENSG00000263884, ENSG00000263917, ENSG00000263963, ENSG00000264070, ENSG00000264300, ENSG00000264538, ENSG00000265028, ENSG00000265316, ENSG00000265342, ENSG00000266013, ENSG00000266079, ENSG00000266304, ENSG00000266575, ENSG00000266904, ENSG00000266955, ENSG00000266989, ENSG00000267001, ENSG00000267002, ENSG00000267022, ENSG00000267048, ENSG00000267140, ENSG00000267144,
ENSG00000267147, ENSG00000267173, ENSG00000267174, ENSG00000267179, ENSG00000267188, ENSG00000267261, ENSG00000267268, ENSG00000267278, ENSG00000267314, ENSG00000267334, ENSG00000267360, ENSG00000267395, ENSG00000267452, ENSG00000267475, ENSG00000267519, ENSG00000267552, ENSG00000267653, ENSG00000267699, ENSG00000267740, ENSG00000267751, ENSG00000267952, ENSG00000268061, ENSG00000268163, ENSG00000268173, ENSG00000268230,
ENSG00000268266, ENSG00000268744, ENSG00000268750, ENSG00000268870, ENSG00000269107, ENSG00000269145, ENSG00000269388, ENSG00000269460, ENSG00000269514, ENSG00000269519, ENSG00000269533, ENSG00000269584, ENSG00000269749, ENSG00000269921, ENSG00000270090, ENSG00000270299, ENSG00000270316, ENSG00000270504, ENSG00000270775, ENSG00000270811, ENSG00000270846, ENSG00000270876, ENSG00000270896, ENSG00000270966, ENSG00000270982,
ENSG00000271040, ENSG00000271099, ENSG00000271119, ENSG00000271361, ENSG00000271380, ENSG00000271741, ENSG00000271855, ENSG00000271991, ENSG00000272081, ENSG00000272086, ENSG00000272162, ENSG00000272172, ENSG00000272195, ENSG00000272273, ENSG00000272438, ENSG00000272523, ENSG00000272525, ENSG00000272556, ENSG00000272562, ENSG00000272645, ENSG00000272663, ENSG00000272677, ENSG00000272693, ENSG00000272741, ENSG00000272752,
ENSG00000272822, ENSG00000272869, ENSG00000272894, ENSG00000272896, ENSG00000272916, ENSG00000272921, ENSG00000272931, ENSG00000272969, ENSG00000273004, ENSG00000273049, ENSG00000273154, ENSG00000273184, ENSG00000273269, ENSG00000273272, ENSG00000273297, ENSG00000273340, ENSG00000273341, ENSG00000273345, ENSG00000273432, ENSG00000273571, ENSG00000273596, ENSG00000273654, ENSG00000273724, ENSG00000273784, ENSG00000273812,
ENSG00000274086, ENSG00000274430, ENSG00000274760, ENSG00000274798, ENSG00000274823, ENSG00000274922, ENSG00000275198, ENSG00000275406, ENSG00000275589, ENSG00000275645, ENSG00000275674, ENSG00000276116, ENSG00000276418, ENSG00000276528, ENSG00000276784, ENSG00000276805, ENSG00000277108, ENSG00000277142, ENSG00000277324, ENSG00000277602, ENSG00000277830, ENSG00000278013, ENSG00000278292, ENSG00000278324, ENSG00000278400,
ENSG00000278572, ENSG00000278922, ENSG00000278966, ENSG00000278993, ENSG00000278995, ENSG00000279029, ENSG00000279071, ENSG00000279086, ENSG00000279136, ENSG00000279183, ENSG00000279253, ENSG00000279257, ENSG00000279283, ENSG00000279322, ENSG00000279362, ENSG00000279394, ENSG00000279422, ENSG00000279430, ENSG00000279431, ENSG00000279443, ENSG00000279450, ENSG00000279453, ENSG00000279491, ENSG00000279527, ENSG00000279567,
ENSG00000279629, ENSG00000279691, ENSG00000279699, ENSG00000279758, ENSG00000279799, ENSG00000279840, ENSG00000279886, ENSG00000279901, ENSG00000279988, ENSG00000280122, ENSG00000280129, ENSG00000280161, ENSG00000280177, ENSG00000280186, ENSG00000280187, ENSG00000280194, ENSG00000280214, ENSG00000280232, ENSG00000280302, ENSG00000280331, ENSG00000280426, ENSG00000280671, ENSG00000280734, ENSG00000280744, ENSG00000280852,
ENSG00000280893, ENSG00000281010, ENSG00000281126, ENSG00000281311, ENSG00000282278, ENSG00000282381, ENSG00000282527, ENSG00000282836, ENSG00000282996, ENSG00000283155, ENSG00000283156, ENSG00000283201, ENSG00000283224, ENSG00000283228, ENSG00000283269, ENSG00000283352, ENSG00000283403, ENSG00000283411, ENSG00000283485, ENSG00000283515, ENSG00000283525, ENSG00000283549, ENTPD1-AS1, ENTPD2, ENTPD6,
ENTR1, EOLA2, EOLA2-DT, EP400P1, EPB41, EPB41L2, EPB41L3, EPC1, EPCIP-AS1, EPG5, EPHA3, EPHB1, EPHX1, EPM2AIP1, EPN3, EPOR, EPRS1, EPS8, EPS8L1, EPS8L2, ERAL1, ERAP1, ERBB3, ERC1, ERCC3,
ERCC4, ERCC6, ERCC6L2, ERCC6L2-AS1, ERG, ERGIC3, ERI2, ERI3, ERICH1, ERICH6, ERICH6-AS1, ERLIN1, ERLIN2, ERMAP, ERMARD, ERMP1, ERN2, ERP44, ERRFI1, ERV3-1, ESCO1, ESCO2, ESF1, ESPL1, ESPNL,
ESR2, ESYT1, ESYT2, ETFA, ETFB, ETFBKMT, ETFDH, ETFRF1, ETNPPL, ETS2, ETV1, ETV2, ETV4, EVI5, EWSAT1, EXD2, EXD3, EXO1, EXO5, EXOC1, EXOC2, EXOC3L4, EXOC4, EXOC5, EXOC6B,
EXOC7, EXOC8, EXOSC3, EXOSC6, EXTL3, EYA1, EYA3, EZH1, EZR, F2RL2, F3, F7, FAAH, FAAP100, FAAP20, FAAP24, FABP3, FABP5P3, FAF1, FALEC, FAM107B, FAM111A, FAM111A-DT, FAM114A2, FAM117A,
FAM133B, FAM135A, FAM13A, FAM149A, FAM149B1, FAM151B, FAM151B-DT, FAM161A, FAM167A, FAM168A, FAM169BP, FAM174B, FAM174C, FAM181B, FAM185A, FAM186A, FAM187A, FAM187B2P, FAM193A, FAM204A, FAM209A, FAM216A, FAM218A, FAM219A, FAM219B,
FAM21EP, FAM220A, FAM221A, FAM222B, FAM227B, FAM228B, FAM229B, FAM240A, FAM241B, FAM3A, FAM3C, FAM53B, FAM76B, FAM78B, FAM8A1, FAN1, FANCG, FANCI, FANK1, FANK1-AS1, FARP1, FARSA, FASN, FASTK, FASTKD2,
FASTKD4, FASTKD5, FAU, FAXC, FAXDC2, FBRS, FBRSL1, FBXL12, FBXL13, FBXL16, FBXL17, FBXL18, FBXL19, FBXL19-AS1, FBXL2, FBXL4, FBXL5, FBXL9P, FBXO15, FBXO21, FBXO22, FBXO24, FBXO27, FBXO3, FBXO32,
FBXO34, FBXO34-AS1, FBXO36, FBXO38, FBXO4, FBXO42, FBXO45, FBXO46, FBXO5, FBXO7, FBXO8, FBXW11, FBXW5, FBXW7, FBXW9, FCHO2, FCRLA, FDFT1, FDX1, FDXACB1, FEM1A, FEM1C, FER1L6-AS1, FERRY3, FFAR4,
FGD3, FGD5-AS1, FGD6, FGF1, FGF11, FGF12, FGF13, FGF14-AS2, FGF14-IT1, FGF21, FGFR1, FGFR2, FGGY, FGL2, FHAD1, FHIP1A, FHIP1A-DT, FHIP2B, FHIT, FHL1, FHL2, FHOD1, FILIP1, FIP1L1, FIRRE,
FIRRM, FIS1, FITM2, FKBP14, FKBP1A, FKBP3, FKBP4, FKBP8, FKBPL, FLAD1, FLOT1, FLRT3, FLT3, FLT4, FLVCR1, FLVCR1-DT, FLVCR2, FLYWCH1, FMC1, FMC1-LUC7L2, FMNL1, FMO4, FMO5, FMR1, FMR1-AS1,
FNDC3A, FNDC3B, FNTB, FO704657.1, FOLR1, FOSL1, FOSL2, FOXA1, FOXB1, FOXD1, FOXD3, FOXD3-AS1, FOXJ1, FOXJ2, FOXJ3, FOXK2, FOXL1, FOXM1, FOXN3, FOXN3-AS1, FOXO1, FOXP2, FOXRED2, FPGT, FPGT-TNNI3K,
FRA10AC1, FRAT1, FRAT2, FRG1, FRG1-DT, FRG1HP, FRMD3, FRMD4A, FRMD4B, FRMD5, FRMD6, FRRS1, FRS3, FRYL, FSD1L, FSD2, FTCD, FTCDNL1, FTH1, FTX, FUBP1, FUBP3, FUCA1, FUNDC1, FUT1,
FUT3, FUT8, FUZ, FXYD2, FXYD5, FXYD6, FXYD6-AS1, FXYD6-FXYD2, FZD1, FZD8, FZD9, FZR1, G0S2, G2E3, G3BP1, G3BP2, G6PC3, GABARAPL1, GABBR1, GABPB2, GADD45B, GAL3ST4, GALE, GALK1, GALK2,
GALM, GALNT11, GALNT18-AS1, GALNT3, GALNT9, GALNTL5, GALT, GAMT, GANC, GAP43, GARNL3, GARRE1, GARS1, GAS1, GAS1RR, GAS2, GAS2L3, GAS6, GAS7, GATA4, GATA6, GATA6-AS1, GATAD1, GATAD2A, GATAD2B,
GATB, GBA1, GBA1LP, GBE1, GCFC2, GCHFR, GCKR, GCLC, GCN1, GCNT1, GCNT2P1, GDF15, GDF5, GDF9, GDPD2, GDPD3, GDPGP1, GEM, GEMIN5, GEMIN6, GEMIN8, GET1, GET4, GFER, GFI1,
GFI1B, GFM2, GFPT1, GGA2, GGA3, GGACT, GGCX, GGN, GGNBP2, GGPS1, GGT1, GGT7, GHDC, GHET1, GHITM, GIGYF2, GIHCG, GINS1, GINS3, GIPC1, GIPC2, GIPR, GJA1, GK, GK5,
GLA, GLB1, GLCE, GLG1, GLI1, GLI2, GLI3, GLIPR1, GLIPR1L1, GLIPR1L2, GLIS1, GLO1, GLRX, GLRX2, GLRX3, GLS, GLS2, GLUD1P3, GLUL, GLYCTK, GMDS, GMDS-DT, GMFB, GMPS, GNA13,
GNA15-DT, GNAI2, GNAI3, GNAL, GNAO1, GNAS, GNAZ, GNB1L, GNB2, GNB5, GNE, GNG12, GNG12-AS1, GNG3, GNG4, GNG5, GNGT1, GNPNAT1, GNPTAB, GNPTG, GOLGA1, GOLGA3, GOLGB1, GOLIM4, GOLM2,
GOLPH3, GON7, GORASP2, GPA33, GPAA1, GPALPP1, GPAM, GPANK1, GPAT4, GPBP1, GPBP1L1, GPC2, GPC5, GPC6, GPD1, GPD1L, GPER1, GPN1, GPN2, GPN3, GPNMB, GPR107, GPR108, GPR137, GPR146,
GPR158, GPR160, GPR162, GPR17, GPR180, GPR183, GPR199P, GPR20, GPR3, GPR37, GPR39, GPR6, GPRASP3, GPRC5C, GPSM3, GPT2, GPX1, GPX8, GRAMD1A, GRAMD1B, GRAMD1C, GRB10, GRB14, GRB2, GRB7,
GREM2, GREP1, GRHL3, GRHPR, GRID1-AS2, GRIN1, GRIP1, GRK4, GRK6, GRM2, GRM3, GRPEL1, GRPEL2, GRSF1, GSAP, GSC, GSG1L, GSPT1, GSR, GSTCD, GSTO1, GSTP1, GSX1, GTF2A1, GTF2A1-AS1,
GTF2H3, GTF2H4, GTF3C2, GTF3C2-AS2, GTF3C3, GTF3C5, GTPBP1, GTPBP2, GTPBP3, GTPBP6, GTSE1, GTSE1-DT, GTSF1L, GUCA1B, GUCD1, GUK1, GULP1, GUSBP1, GUSBP11, GUSBP2, GXYLT1, GXYLT2, GYS1, H2AC11, H2AC15,
H2AC25, H2AC6, H2BC11, H2BC15, H2BP3, H3-3A, H3-3B, H3C9P, H3P41, H4C4, H4C8, HAAO, HACD1, HACD3, HACE1, HACL2, HADH, HAGH, HAND2, HAND2-AS1, HAPSTR1, HAR1B, HAUS1, HAUS2, HAUS4,
HAUS5, HAUS5-DT, HBP1, HCFC1R1, HCG15, HCG27, HCG9, HCN3, HCP5, HDAC11, HDAC3, HDAC5, HDAC7, HDDC3, HDGF, HDHD5, HDHD5-AS1, HEATR1, HEATR5A, HEATR5A-DT, HEBP2, HECA, HECTD2, HEG1, HELT,
HELZ, HEMK1, HEMK2, HERPUD1, HERPUD2, HERPUD2-AS1, HES4, HEXA, HEXA-AS1, HEXIM2, HFM1, HGF, HGSNAT, HHATL, HHEX, HIBADH, HIC1, HID1, HIF1A, HIF1A-AS3, HIF1AN, HIGD2B, HIKESHI, HILPDA, HILPDA-AS1,
HINT2, HINT3, HIRA, HIRIP3, HIVEP3, HJURP, HK1, HLA-C, HLA-DMA, HLA-DMB, HLA-DPB2, HLA-DQA1, HLA-DQB1, HLA-F-AS1, HLA-G, HLF, HLTF, HM13, HMBOX1, HMBS, HMCES, HMCN1, HMG20B, HMGA1, HMGB1,
HMGB3P22, HMGCL, HMGCLL1, HMGCR, HMGCS1, HMGCS2, HMGN4, HMGXB3, HMGXB4, HMOX1, HMOX2, HNMT, HNRNPA0, HNRNPA1, HNRNPA2B1, HNRNPCP9, HNRNPD, HNRNPF, HNRNPH1, HNRNPH2, HNRNPH3, HNRNPL, HNRNPLL, HNRNPR, HOGA1,
HOMER2, HOOK2, HOTAIRM1, HOXA1, HOXB13, HOXB3, HOXB5, HOXB9, HOXC10, HOXC9, HOXD11, HPCAL1, HPRT1, HPS4, HPS6, HRCT1, HRH1, HS1BP3, HS2ST1, HS3ST3A1, HS6ST1, HSCB, HSD11B1-AS1, HSD11B1L, HSD17B1-AS1,
HSD17B11, HSD17B6, HSD3B7, HSD52, HSDL2, HSF2BP, HSH2D, HSP90AB1, HSPA13, HSPA1A, HSPA1B, HSPA4, HSPA4L, HSPA6, HSPA9, HSPB1, HSPB3, HSPB6, HSPB9, HSPBAP1, HSPD1, HSPE1, HSPE1-MOB4, HSPG2, HSPH1,
HTATIP2, HTR2A, HTR3A, HTR3B, HTR5A, HTT, HTT-AS, HUS1, HYAL3, HYCC1, HYCC2, IARS1, ICAM4, ICE1, ICE2, ID2, ID2-AS1, ID4, IDH1, IDH2, IDH3A, IDH3B, IFFO1, IFFO2, IFI27L1,
IFI30, IFI35, IFI6, IFIT2, IFITM2, IFNAR1, IFNGR1, IFRD1, IFT122, IFT140, IFT20, IFT22, IFT27, IFT38, IFT56, IFT57, IFT74, IFT88, IFTAP, IGDCC4, IGF1, IGF1R, IGF2BP1, IGFBP5, IGFL4,
IGFLR1, IGHMBP2, IGHV1-3, IGLJCOR18, IGLV3-32, IGSF3, IK, IKBKB-DT, IKZF2, IKZF3, IKZF4, IL10RA, IL11RA, IL12A-AS1, IL13RA1, IL15RA, IL17RA, IL17RB, IL17RC, IL1A, IL1RAP, IL20, IL21R, IL23A, IL32,
IL4R, IL5, IL5RA, IL6, IL6R, IL6ST, IL6ST-DT, ILF2, ILK, IMP3, IMP4, IMPA1, IMPA2, IMPACT, IMPDH1, INAFM1, INCA1, ING2, ING2-DT, ING3, ING4, ING5, INHA, INHBE, INKA1,
INKA2, INO80, INO80B, INO80B-WBP1, INO80C, INO80E, INPP4B, INPP5A, INPP5B, INPP5J, INPP5K, INPPL1, INSR, INTS10, INTS12, INTS14, INTS2, INTS4, INTS5, INTS9, INVS, IP6K2, IPO11, IPO4, IQCC,
IQCE, IQCF3, IQCN, IQGAP2, IQGAP3, IQSEC1, IQSEC3, IRAG1-AS1, IRAK1BP1, IRAK4, IREB2, IRF2BP2, IRF3, IRF4, IRF5, IRF9, ISCA1, ISG15, ISG20, ISG20L2, ISL2, ISLR2, ISOC1, IST1, ITFG2-AS1,
ITGA1, ITGA2B, ITGA4, ITGA7, ITGA9, ITGAX, ITGB1, ITGB1-DT, ITGB1BP2, ITGB2-AS1, ITGB3BP, ITGB4, ITGB7, ITIH4, ITPA, ITPK1, ITPKA, ITPR1, ITPR1-DT, ITPR2, ITPRID2, ITSN1, IVD, IVNS1ABP, IZUMO1R,
IZUMO4, JADE1, JADE2, JAK2, JAKMIP2, JAM3, JARID2, JARID2-AS1, JMJD1C, JMJD4, JMJD7, JMJD7-PLA2G4B, JOSD1, JOSD2, JPT1, JPX, JRK, JSRP1, JUNB, JUND, KANK4, KANSL1, KANSL2, KANSL3, KAT14,
KAT2A, KAT6A, KAT7, KAT8, KATNA1, KAZALD1, KAZALD1-DT, KAZN, KBTBD3, KBTBD4, KBTBD6, KBTBD6-DT, KBTBD7, KBTBD8, KCNA3, KCNAB2, KCNB1, KCNB2, KCND2, KCNH2, KCNH4, KCNH6, KCNIP2, KCNIP2-AS1, KCNJ11,
KCNJ2, KCNJ2-AS1, KCNJ6, KCNJ8, KCNK1, KCNK5, KCNK7, KCNN1, KCP, KCTD14, KCTD15, KCTD16, KCTD17, KCTD18, KCTD21, KCTD5, KCTD6, KCTD9, KDELR2, KDM1A, KDM2A, KDM3A, KDM3B, KDM4A, KDM4B,
KDM5A, KDM5C, KDM7A, KDM7A-DT, KDM8, KDR, KDSR, KEAP1, KHDC1, KHDC1-AS1, KHDC4, KHDRBS1, KHK, KHSRP, KIAA0040, KIAA0232, KIAA0319, KIAA0319L, KIAA1143, KIAA1671, KICS2, KIF15, KIF18A, KIF18B, KIF1A,
KIF1B, KIF1C, KIF20A, KIF21A, KIF22, KIF23, KIF23-AS1, KIF2A, KIF2C, KIF3B, KIF6, KIFAP3, KIFC1, KIFC2, KIFC3, KIRREL2, KIZ, KLC1, KLC2, KLF13, KLF4, KLF7, KLHDC10, KLHDC3, KLHDC8A,
KLHDC8B, KLHDC9, KLHL10, KLHL12, KLHL17, KLHL20, KLHL21, KLHL22, KLHL27, KLHL3, KLHL32, KLHL7, KLK2, KLKB1, KLKP1, KLLN, KLRG2, KLRK1, KMT2B, KMT2C, KMT2E, KMT5B, KNL1, KNSTRN, KPNA2,
KPNA3, KPNA5, KPNA6, KPNA7, KPTN, KRABD3, KRR1, KRT13, KRT18P12, KRT4, KRT7, KRT7-AS, KRT71, KRT75, KRT8, KRTAP5-14P, KRTCAP2, KYAT1, L3MBTL3, LACC1, LACTB2, LACTB2-AS1, LAMA3, LAMB3, LAMC1,
LAMC2, LAMP1, LAMTOR2, LAPTM4A, LAPTM4B, LARP1, LARP4, LARS1, LARS2, LAS1L, LAYN, LBX1, LCA5, LCDR, LCMT1, LCMT1-AS1, LCN15, LCOR, LCORL, LCP1, LCP2, LDAF1, LDAH, LDB1, LDB3,
LDHA, LDHB, LDLR, LDLRAD3, LDLRAP1, LEF1, LEMD2, LENG8, LENG8-AS1, LEO1, LEPR, LEPROT, LEPROTL1, LETM2, LGALS1, LGALS3BP, LGALS4, LGALS8, LGALS8-AS1, LGI1, LGI4, LGR5, LHFPL5, LHX2, LHX4,
LIFR, LIG4, LIMA1, LIMD1, LIMD2, LIMK1, LIMK2, LIMS1, LIN54, LINC00184, LINC00240, LINC00327, LINC00460, LINC00467, LINC00620, LINC00629, LINC00652, LINC00665, LINC00667, LINC00680, LINC00682, LINC00687, LINC00706, LINC00853, LINC00877,
LINC00881, LINC00910, LINC00921, LINC00933, LINC00940, LINC00941, LINC01010, LINC01018, LINC01091, LINC01126, LINC01227, LINC01260, LINC01270, LINC01271, LINC01273, LINC01275, LINC01278, LINC01300, LINC01322, LINC01332, LINC01359, LINC01366, LINC01392, LINC01411, LINC01460,
LINC01483, LINC01503, LINC01508, LINC01535, LINC01547, LINC01562, LINC01569, LINC01585, LINC01586, LINC01664, LINC01671, LINC01703, LINC01730, LINC01762, LINC01767, LINC01775, LINC01778, LINC01780, LINC01823, LINC01944, LINC02009, LINC02029, LINC02043, LINC02056, LINC02090,
LINC02093, LINC02104, LINC02172, LINC02217, LINC02226, LINC02236, LINC02274, LINC02288, LINC02356, LINC02361, LINC02366, LINC02387, LINC02453, LINC02458, LINC02506, LINC02541, LINC02569, LINC02593, LINC02608, LINC02609, LINC02614, LINC02615, LINC02643, LINC02684, LINC02709,
LINC02739, LINC02749, LINC02777, LINC02831, LINC02846, LINC02848, LINC02870, LINC02901, LINC02980, LINC02981, LINC02982, LINC02985, LINC03013, LINC03014, LINC03015, LINC03016, LINC03057, LINC03146, LINC03235, LINGO1, LIPH, LIPT2, LIPT2-AS1, LIX1L, LIX1L-AS1,
LL0XNC01-250H12.3, LLGL1, LLGL2, LMAN1L, LMAN2, LMBR1, LMBR1L, LMBRD1, LMBRD2, LMF1, LMF2, LMNA, LMNB1, LMNB1-DT, LMNB2, LMNTD1, LMO4, LMO7, LMTK2, LMTK3, LMX1B, LMX1B-DT, LNCATV, LNCOC1, LNPEP,
LNPK, LOC100128362, LOC100130612, LOC100288637, LOC100419318, LOC100419928, LOC100421646, LOC100421775, LOC100422399, LOC100505942, LOC100507250, LOC100652758, LOC101927018, LOC101927377, LOC101927410, LOC101927557, LOC101927608, LOC101927702, LOC101927896, LOC101928107, LOC101928782, LOC101928924, LOC101928965, LOC101929269, LOC101929408,
LOC101929536, LOC101929566, LOC101929718, LOC102723834, LOC105369885, LOC105370024, LOC105370103, LOC105370532, LOC105370921, LOC105371757, LOC105371899, LOC105372165, LOC105372244, LOC105372295, LOC105372430, LOC105373888, LOC105379342, LOC107984948, LOC124900193, LOC124900212, LOC124900217, LOC124900275, LOC124900285, LOC124900414, LOC124900430,
LOC124900476, LOC124901355, LOC124901525, LOC124901527, LOC124902280, LOC124902453, LOC124902629, LOC124902847, LOC124902860, LOC124903031, LOC124903629, LOC124903852, LOC124903931, LOC124904072, LOC124904154, LOC124904542, LOC124904613, LOC124904642, LOC124904695, LOC124904701, LOC124904795, LOC124904890, LOC124905119, LOC124905134, LOC127814295,
LOC283038, LOC284788, LOC388282, LOC389602, LOC390332, LONP1, LONRF1, LOXL2-AS1, LPAR2, LPCAT2, LPP, LRBA, LRCH4, LRFN2, LRFN4, LRIF1, LRIG3, LRMDA, LRP10, LRP11, LRP2BP, LRP4-AS1, LRP6, LRRC1, LRRC14,
LRRC17, LRRC20, LRRC27, LRRC28, LRRC34, LRRC37A11P, LRRC37A17P, LRRC37B, LRRC41, LRRC46, LRRC49, LRRC51, LRRC52, LRRC52-AS1, LRRC57, LRRC58, LRRC59, LRRC7, LRRC71, LRRC75B, LRRC8A, LRRC8D, LRRFIP2, LRRIQ3, LRRTM2,
LRWD1, LSM10, LSM11, LSM12, LSM2, LSM5, LSR, LTB4R2, LTBP1, LTBP3, LTBP4, LTN1, LTV1, LUC7L, LUC7L2, LURAP1, LUZP1, LXN, LY6K, LYPD5, LYPD6, LYPLA2, LYRM1, LYRM2, LYRM7,
LYSMD3, LYSMD4, LZTFL1, LZTS2, MACF1, MACIR, MACROH2A2, MAD1L1, MAD2L1, MAD2L1BP, MAD2L2, MADCAM1, MAF1, MAFB, MAFF, MAGED2, MAGI2-AS3, MAK, MAML3, MAMSTR, MAN1C1, MAN2A1, MAN2B1, MAN2C1, MANBAL,
MANCR, MANSC1, MAP1LC3B, MAP1S, MAP2K1, MAP2K3, MAP2K4, MAP2K5, MAP2K6, MAP3K12, MAP3K13, MAP3K14, MAP3K20, MAP3K21, MAP3K3, MAP3K6, MAP3K7, MAP3K7CL, MAP4, MAP4K1, MAP9, MAPK10, MAPK12, MAPK13, MAPK14,
MAPK3, MAPK4, MAPK6, MAPK6-DT, MAPK8IP3, MAPK9, MAPK9-DT, MAPKAPK3, MAPKBP1, MARCHF1, MARCHF3, MARCHF5, MARCHF7, MARCHF8, MARCHF9, MARK3, MARVELD2, MAST1, MAST2, MAST3, MAST4, MAT1A, MATCAP1, MATN2, MB21D2,
MBD4, MBD5, MBD6, MBIP, MBL1P, MBLAC2, MBP, MBTPS1, MBTPS2, MC5R, MCC, MCCC1, MCEE, MCF2L, MCF2L2P1, MCFD2, MCM10, MCM3, MCM4, MCM7, MCM8-AS1, MCM9, MCMBP, MCOLN1, MCOLN3,
MCTP1, MCTP2, MCTS1, MDC1, MDH1B, MDM2, MDM4, ME1, MEA1, MEAK7, MECR, MED12L, MED15, MED18, MED20, MED21, MED23, MED24, MED25, MED27, MED29, MED31, MED4, MED8, MEF2C-AS2,
MEF2D, MEFV, MEGF10, MEGF8, MEGF9, MEIS2, MEIS3, MEMO1, MEMO1P4, MEPCE, MET, METAP1, METAP2, Metazoa_SRP, METTL13, METTL15, METTL17, METTL18, METTL21A, METTL25, METTL25B, METTL27, METTL2A, METTL2B, MEX3A,
MEX3B, MEX3C, MFAP1, MFAP3, MFAP4, MFGE8, MFHAS1, MFN2, MFNG, MFSD1, MFSD11, MFSD12, MFSD2A, MFSD6, MFSD8, MGAT1, MGAT4A, MGAT4B, MGAT4C, MGLL, MGRN1, MGST2, MGST3, MIA3, MIB2,
MICAL2, MICALL1, MICB, MICU1, MICU2, MID2, MIDEAS, MIDN, MIEF1, MIER1, MIER3, MIF, MIF4GD, MIF4GD-DT, MIGA1, MIIP, MILIP, MIMS1, MINCR, MINDY2, MINDY2-DT, MINPP1, MIPEP, MIPEPP3, MIPOL1,
MIR100HG, MIR1231, MIR1238, MIR1258, MIR1273C, MIR1284, MIR181A2HG, MIR183, MIR1915, MIR1915HG, MIR194-1, MIR199B, MIR200CHG, MIR2113HG, MIR221, MIR222, MIR22HG, MIR23A, MIR27A, MIR3154, MIR3161, MIR3180-5, MIR3188, MIR3199-2, MIR361,
MIR3663, MIR3681HG, MIR3912, MIR3926-2, MIR3928, MIR3944, MIR4257, MIR4309, MIR4425, MIR4449, MIR4458HG, MIR4466, MIR4470, MIR449C, MIR4500HG, MIR4510, MIR4512, MIR4515, MIR4519, MIR4520-2, MIR4522, MIR4638, MIR4669, MIR4674, MIR4676,
MIR4695, MIR4716, MIR4727, MIR4740, MIR4755, MIR4799, MIR5087, MIR5093, MIR5188, MIR5191, MIR5197, MIR548AL, MIR548AO, MIR5588, MIR5695, MIR5700, MIR5708, MIR575, MIR583HG, MIR615, MIR616, MIR638, MIR662, MIR6744, MIR6781,
MIR6860, MIR6879, MIR6880, MIR7-3, MIR7-3HG, MIR762HG, MIR7974, MIR9-1HG, MIR9-3HG, MIR96, MIR99AHG, MIRLET7I, MIRLET7IHG, MISFA, MISP, MISP3, MITD1, MKKS, MKLN1, MKLN1-AS, MKNK2, MKRN1, MKRN2, MKRN2OS, MKX,
MLEC, MLF2, MLH1, MLLT6, MLNR, MLST8, MLX, MMACHC, MMP23B, MMS22L, MMUT, MNAT1, MNMIP1, MNT, MOB1B, MOB3A, MOB4, MOCS3, MOK, MON1A, MON2, MORC2, MORC3, MORC4, MORN1,
MOSPD3, MPG, MPHOSPH10, MPHOSPH10P1, MPHOSPH8, MPI, MPLKIP, MPP1, MPP2, MPPE1, MPST, MPV17, MPZ, MPZL1, MR1, MRFAP1L2, MRGBP, MRI1, MRNIP, MRNIP-DT, MRO, MROH6, MRPL1, MRPL10, MRPL12,
MRPL13, MRPL16, MRPL18, MRPL20-AS1, MRPL21, MRPL28, MRPL30, MRPL38, MRPL39, MRPL40, MRPL41, MRPL46, MRPL49, MRPL51, MRPL53, MRPL55, MRPL57, MRPL58, MRPS10, MRPS11, MRPS14, MRPS15, MRPS16, MRPS17, MRPS18A,
MRPS2, MRPS23, MRPS24, MRPS28, MRPS30, MRPS30-DT, MRPS31, MRPS31P5, MRPS33, MRPS34, MRPS35, MRPS5, MRPS7, MRTFB, MS4A8, MSANTD3, MSH4, MSI2, MSL2, MST1, MST1L, MST1R, MSTO1, MT2A, MTA2,
MTARC1, MTBP, MTCH2, MTCL3, MTCO3P12, MTERF4, MTF2, MTFMT, MTFR1, MTG2, MTHFD1, MTHFD1L, MTHFD2, MTHFD2L, MTHFR, MTIF2, MTIF3, MTMR10, MTMR12, MTMR14, MTMR3, MTMR4, MTMR9, MTND5P11, MTR,
MTREX, MTUS1, MTX2, MUC1, MUC12-AS1, MUC3A, MUS81, MVB12A, MVP, MXD1, MXI1, MXRA7, MXRA8, MYADM, MYCBP2, MYCL, MYG1, MYH10, MYH9, MYH9-DT, MYL5, MYL6B, MYLIP, MYLK3, MYO10,
MYO15B, MYO18A, MYO19, MYO1B, MYO1D, MYO3A, MYO3B-AS1, MYO5B, MYO5C, MYO9A, MYOM1, MYOM2, MYORG, MYPN, MYPOP, MYSM1, N4BP2L2, NAA16, NAA20, NAA38, NAA40, NAA50, NAA80, NAALADL2, NABP2,
NACA4P, NACC1, NADK, NADK2, NAE1, NAGLU, NAGPA, NAMPT, NAMPT-AS1, NANS, NAPB, NAPEPLD, NAPG, NAT1, NAT10, NAV2, NAXD, NBEAL2, NBN, NBPF1, NBPF11, NBPF3, NBR1, NCALD, NCAM1,
NCAM1-AS2, NCAPD2, NCAPG2, NCBP2, NCBP2AS2, NCBP3, NCDN, NCEH1, NCK1, NCK1-DT, NCKAP5L, NCOA2, NCOA3, NCOA4, NCOA7, NDC1, NDEL1, NDFIP1, NDRG2, NDRG4, NDST1, NDST2, NDST3, NDST4, NDUFA10,
NDUFA11, NDUFA13, NDUFA2, NDUFA6, NDUFA6-DT, NDUFA9, NDUFAF1, NDUFAF3, NDUFAF5, NDUFB3, NDUFB7, NDUFB8, NDUFB9, NDUFC1, NDUFC2, NDUFC2-KCTD14, NDUFS2, NDUFS3, NDUFS5, NDUFS7, NDUFV2, NDUFV3, NECAP2, NEDD9, NEFL,
NEFM, NEIL1, NEIL2, NEIL3, NEK1, NEK2, NEK3, NEK5, NEK7, NELFA, NELFCD, NELFE, NEMF, NEMP2, NEMP2-DT, NET1, NEU1, NEURL2, NEURL4, NEUROG1, NEXN, NFATC2IP, NFATC3, NFATC4, NFE2L1,
NFE2L2, NFE2L3, NFIA, NFIA-AS1, NFIB, NFIC, NFKB2, NFKBIA, NFKBIB, NFKBID, NFKBIL1, NFS1, NFU1, NFX1, NFXL1, NFYA, NFYB, NGDN, NGEF, NGRN, NHLRC4, NHSL1, NHSL2, NHSL3, NIBAN2,
NID2, NIF3L1, NIM1K, NINJ2, NINJ2-AS1, NIPAL1, NIPSNAP1, NIPSNAP2, NIT2, NKAIN1, NKAP, NKAPD1, NKAPP1, NKIRAS1, NKIRAS2, NKPD1, NKX2-1, NKX3-2, NLE1, NLGN2, NLGN3, NLK, NLRC5, NLRP1, NLRX1,
NME1, NME1-NME2, NME4, NME5, NME9, NMRAL1, NMT1, NMT2, NOB1, NOC3L, NOC4L, NOG, NOL12, NOL4, NOL4L, NOL7, NOL9, NOLC1, NOP14, NOP16, NOP56, NOPCHAP1, NORAD, NOS2, NOSIP,
NOTCH1, NOX5, NOXA1, NOXO1, NPAS1, NPC1, NPHP1, NPHS1, NPIPB2, NPL, NPLOC4, NPM1, NPPB, NPPC, NPR3, NPRL3, NPTX1, NPW, NQO1, NQO1-DT, NR1D1, NR1H2, NR1H3, NR2C2, NR2F1,
NR3C2, NR4A2, NR6A1, NRAV, NRBF2, NRBP1, NRBP2, NRDC, NREP, NRG2, NRM, NRP1, NRP2, NRSN2, NSA2, NSFL1C, NSG2, NSL1, NSMCE2, NSMCE4A, NSRP1, NSUN3, NSUN4, NSUN6, NT5C,
NT5C3A, NT5DC1, NT5DC3, NTAN1P3, NTHL1, NUAK2, NUB1, NUBPL, NUCB2, NUDT17, NUDT18, NUDT19, NUDT2, NUDT21, NUF2, NUFIP1, NUFIP2, NUMA1, NUMBL, NUP107, NUP155, NUP188, NUP205, NUP214, NUP42,
NUP43, NUP54, NUP62CL, NUP85, NUP88, NUPR1, NUS1, NUTF2, NXF1, NXN, OAF, OARD1, OAT, OBI1, OBSCN-AS1, OBSL1, OCEL1, OCIAD2, OCRL, ODAD1, ODAD4, ODC1, OGA, OGG1, OGT

Factor: ZNF554 (zinc finger protein 554)
